Organism: Drosophila melanogaster
Source: Alliance of Genome Resources disease annotations
Evidence codes: IEA electronic annotation

Associated genes (1):
- PGAP3 (Post-GPI attachment to proteins 3): implicated via orthology, IEA based on PGAP3 (Hsa)

Disease: hyperphosphatasia with impaired intellectual development syndrome 4
A hyperphosphatasia with impaired intellectual development syndrome that has material basis in homozygous or compound heterozygous mutation in the PGAP3 gene on chromosome 17q12.
Identifier: DOID:0070436
Synonyms: glycosylphosphatidylinositol biosynthesis defect 10; glycosylphosphatidylinositol biosynthesis defect 62; GPIBD10; GPIBD62; HPMRS4; HYPERPHOSPHATASIA WITH INTELLECTUAL DISABILITY SYNDROME 4
Parent terms: is a hyperphosphatasia with impaired intellectual development syndrome; is a Glycosylphosphatidylinositol Deficiency
